Gene set: NERVOUS SYSTEM
Species: Homo sapiens
Database: Enrichr library TISSUES Experimental 2025
Set type: genes or proteins expressed in a tissue or cell type
Resource: https://tissues.jensenlab.org/Search

Genes (966):
AADACL2 AADACL4 ABAT ABCA2 ABCG5 ABHD14A-ACY1 ABHD16A ABHD2 ABI2 ABRA ACO2 ACP7 ACSM4 ACTR1A ADAD1 ADAM29 ADAMTS12 ADAMTS2 ADAMTS20 ADAMTSL5 ADAR ADGRG3 ADGRG5 ADGRG7 ADIG
ADIPOR1 ADM2 ADNP AFG3L2 AGAP3 AGMO ALDH6A1 ALDH9A1 ALDOC AMDHD1 AMER2 AMIGO3 AMN AMOT AMPH AMTN ANGPTL3 ANHX ANK2 ANKRD61 ANXA2R AP1G1 AP1M2 AP2A1 AP2M1
AP3D1 APMAP APOB APOBEC3A_B APOE AQP5 ARCN1 ARHGEF33 ARL3 ARRDC3 ARV1 ASB4 ASB5 ASMT ASTL ASTN1 ATAT1 ATF4 ATP1A2 ATP1A3 ATP1A4 ATP1B1 ATP1B2 ATP2A2 ATP5F1A
ATP5PB ATP5PD ATP6V0A1 ATP6V0A4 ATP6V0E2 ATP6V1A ATP6V1B2 ATP6V1E2 ATP6V1H ATXN10 AUNIP B4GALT5 BARHL1 BARHL2 BASP1 BATF2 BCAP29 BCL2L15 BCLAF1 BDKRB1 BEND6 BEX3 BHLHE41 BICDL2 BIRC7
BLCAP BMF BMP3 BNIPL BOLL BPIFB6 BSX BTBD18 BTBD8 BUB1B C1QTNF2 C4A C4B CA2 CAB39 CABP5 CACNG1 CACNG5 CALR CAMKV CANX CAPN12 CAPN6 CAPNS1 CAPRIN1
CATSPERQ CBLL2 CBR1 CCAR2 CCDC15 CCDC182 CCDC42 CCDC6 CCDC87 CCKAR CCL3 CCNA2 CCT3 CCT5 CCT7 CD164 CD300C CD300LG CDC25C CDC42BPB CDC42SE1 CDCA4 CDCA7 CDX4 CEACAM1
CES3 CES5A CETN3 CHD4 CHP2 CHRNB3 CHRNB4 CIB4 CINP CIPC CKAP5 CKB CLASP2 CLDND2 CLEC10A CLPSL2 CLRN3 CLTC CNBD2 CNGB3 CNKSR1 CNPY1 CNTNAP1 COPG2 COPRS
CORO2B COX4I1 CPNE5 CPSF4L CPXCR1 CS CSRNP2 CST8 CST9 CT83 CTF1 CTSD CYP4Z1 CYSRT1 DAZAP2 DBH DBN1 DBNL DCLK1 DCST1 DCTN1 DCTN2 DCXR DDAH1 DDB1
DDX11 DDX39B DEFB110 DEFB113 DEFB130B DEFB132 DEPDC1B DLST DNAJC6 DNASE1L3 DNM3 DOC2B DOCK4 DPEP1 DPPA2 DPYSL2 DQX1 DRC7 DRD5 DRICH1 DYNC1H1 DYNC1LI2 ECHS1 EDA EEF1AKMT3
EFCAB3 EGLN3 EIF2S3 EIF3CL EIF3E EIF4A1 EIF4A2 EIF4H EIF5 ELAVL3 ELOVL5 EME1 EN1 ENO1 ENTPD8 EPB41L1 EPC2 EPHA1 EPHB6 EPHX3 EPM2AIP1 EPPK1 EPS15L1 EPS8L3 ETV1
EVX2 EXOC3L1 EXOC5 FAM169A FAM171A1 FAM187B FAM20B FAM53A FAM9A FAM9B FANCE FAXDC2 FBXL5 FBXO2 FBXO34 FCRL4 FEZ2 FFAR4 FGA FGF17 FGF19 FGF4 FGG FITM1 FKBP3
FMNL2 FN1 FNDC11 FOXB1 FOXC2 FOXD2 FOXS1 FRRS1L FSCN3 FST FTMT FXYD2 FYRD1 GABBR1 GALNT11 GANAB GAP43 GAPDHS GAPT GARIN5B GARIN6 GARS1 GASK1B GATA4 GBX2
GCC2 GDF15 GDI1 GDI2 GFAP GHRL GJA1 GJC3 GJD4 GLG1 GLI2 GLIS1 GLO1 GLOD5 GLT6D1 GLTPD2 GLYATL1 GLYATL2 GLYATL3 GNAQ GNAZ GNL1 GOLT1A GOT1L1 GOT2
GPANK1 GPBP1 GPR139 GPR150 GPR31 GPR39 GPR45 GPS2 GRAPL GRHL2 GRIN2A GRXCR1 GSTO1 GTF2H5 GTF2I GTF3A GTSF1 H1-3 H1-6 H2AP H2BW1 HAL HARS1 HAS2 HASPIN
HBA2 HBD HEATR9 HEPHL1 HERC1 HESX1 HEY1 HIP1 HIPK2 HNRNPA1L2 HNRNPA2B1 HNRNPA3 HNRNPK HNRNPLL HNRNPM HOXA7 HOXB8 HOXD11 HPCA HPCAL4 HSF5 HSFX2 HSH2D HSP90AB1 HSP90B1
HSPA1A HSPA1B HSPA5 HSPA9 HTATSF1 HTN3 HTR1D HYAL3 IARS1 IFNB1 IFNGR1 IGSF22 IL13 IL18RAP IL21R IL27 IL36B IL7R IL9R ILF2 IMP4 INO80B INSL3 IQCF5 ITCH
IZUMO3 JAZF1 JKAMP JPH4 KARS1 KASH5 KAZALD1 KCNE1 KCTD12 KDM4E KERA KHDC1 KHDC3L KHDC4 KIAA0232 KIF21B KIF5A KIF5C KLF3 KLHL2 KLHL30 KLHL6 KLHL9 KLK2 KMO
KMT2E KPNB1 KRT1 KRT13 KRT2 KRT25 KRT27 KRT28 KRT32 KRT33B KRT36 KRT37 KRT38 KRT6A KRT6C KRT71 KRT72 KRT75 KRT79 KRT84 KRTAP2-2 KRTAP20-4 KRTAP23-1 KRTAP3-3 KRTAP8-1
KTN1 LANCL1 LANCL2 LAP3 LAPTM4B LBX1 LCE3D LCE3E LCE5A LCN10 LCT LCTL LDLRAD2 LDOC1 LGI1 LGSN LHX3 LHX5 LHX9 LIFR LIPK LIPN LKAAEAR1 LOC100288966 LOXL4
LRIT3 LRPAP1 LRPPRC LRRC30 LRRC31 LRRC47 LRRC74A LRRC74B LRRC9 LTB4R2 M1AP MAB21L3 MACF1 MACROH2A1 MAGEA11 MAGEB10 MAGEB5 MAGEH1 MAP1B MAP4 MAP6 MARCHF10 MARCHF6 MARCKS MCCD1
MCEMP1 MDH2 MEOX1 MEP1A METTL21C METTL27 MFN2 MGLL MMD MRAP MRGPRD MRPL46 MS4A12 MS4A14 MSL1 MSLN MT1F MTCH1 MTMR10 MTSS1 MXD4 MYADML2 MYEF2 MYEOV MYF6
MYH10 MYO18B MYO1H NAE1 NAP1L1 NAPB NARS1 NBEA NCAM1 NCAM2 NCBP2L NCDN NCKAP1 NDC80 NDUFA10 NDUFA12 NDUFS1 NDUFS2 NDUFS3 NDUFV1 NEFM NES NEURL2 NFE2L1 NFE2L2
NGEF NKPD1 NKX3-2 NLRP1 NLRP11 NLRP12 NLRP13 NLRP7 NMBR NME2 NMNAT2 NNAT NOBOX NONO NOP53 NOP58 NOXO1 NPIPA2 NPIPA5 NPS NPSR1 NPTX1 NPY4R2 NR5A2 NR6A1
NRCAM NREP NRGN NRIP3 NUCKS1 NUDC NUDT3 NUMA1 NUPR1 NXPH1 OAT OAZ1 OBP2A OIP5 OLA1 OR10A5 OR10Q1 OR11H4 OR2D3 OR2K2 OR2T1 OR4C3 OR4K15 OR4N4 OR51F2
OR51G1 OR52D1 OR52E2 OR56B4 OR5L1 OR6B2 OR6B3 OR6F1 OR8B4 OR8S1 OSBPL1A OTOP1 OTOP3 OTP OTUD6A OTX1 OVOL1 OXT P2RX1 P3H3 P4HA3 P4HB PACSIN1 PADI2 PAFAH1B1
PALM PAQR6 PARPBP PAX4 PCP2 PCSK2 PCYT2 PDCD6IP PDE1B PDE6H PDS5B PDZK1IP1 PEA15 PEAK3 PEBP1 PEX5L PFKFB1 PFKM PFKP PFN3 PGA4 PGLYRP3 PHACTR3 PHOX2A PHYHIP
PIP4K2A PITPNA PITPNB PITX3 PKP4 PLA2G10 PLA2G4D PLCB1 PLEKHB2 PLEKHD1 PLET1 PLSCR5 PMEL PMP2 PNMA8A PNRC2 PODNL1 POLR2F POMP POU2AF1 POU4F3 PPA1 PPIAL4A PPIB PPP2R1A
PPP3CA PPP3CB PRDX1 PRDX2 PRG2 PRH2 PRKAR2B PRKCG PRL PROX2 PRPF8 PRR13 PRSS37 PRSS53 PSD3 PSMA6 PSMC2 PSMC3 PSMD2 PSPC1 PTCHD4 PTF1A PTGIR PTPN11 PTPN22
PTPRD PTPRS PTPRZ1 PXDNL PYURF QARS1 QDPR QRICH2 RAB11A RAB11FIP4 RAB12 RAB3A RAB40A RABGAP1 RAET1E RAN RAPGEF2 RASGRF2 RBM44 RBM46 RDH16 REC114 RFPL4A RFPL4AL1 RGS1
RGS2 RLIM RMDN3 RNASE11 RNASEK RNF133 RNF148 RNF19A RNF4 ROCK2 RPL13A RPL5 RPL6 RPN2 RPS18 RPS3 RPS3A RPSA RSPH10B RTCB RTL4 RTL6 RTN1 RTN3 RTN4
RTP2 RUFY2 S100A5 SALL1 SAMD15 SAMD8 SCG2 SCGB1D4 SCGB2B2 SDHAF2 SDR42E1 SEC31A SECISBP2L SEPTIN2 SEPTIN3 SEPTIN7 SERBP1 SERINC4 SF3B1 SF3B2 SFPQ SFXN1 SFXN3 SH2D7 SH3GL2
SHC2 SHISA2 SHISA3 SIM2 SIPA1L1 SIRPA SIRPG SIRT2 SIX6 SKOR1 SLBP SLC12A5 SLC1A3 SLC22A24 SLC22A25 SLC35F4 SLC39A5 SLC3A2 SLC43A1 SLC4A10 SLC4A9 SLC51B SLC5A9 SLC6A17 SLC71A1
SLC9A4 SMARCC2 SMCHD1 SMIM15 SMR3B SNAP25 SOCS1 SOD1 SORT1 SOST SP7 SPAG11B SPARCL1 SPATA25 SPATA32 SPDEF SPDYE3 SPECC1L SPIC SPINK13 SPINK6 SPNS2 SPTBN1 SRRM2 SRSF1
SSMEM1 ST18 STARD6 STATH STMN1 STMN2 STMN3 STRBP STX1A STX1B STXBP1 SUCLA2 SUGP2 SULT1A4 SUN2 SUPT16H SV2A SYN1 SYNJ1 SYS1 SYT5 TAAR5 TACR3 TALDO1 TANC2
TAS1R1 TAS2R14 TBATA TBCB TBX19 TBX5 TCEAL4 TCF21 TCF25 TCP11 TDRD1 TEN1 TEX12 TFAP2C TG TGM6 THRAP3 THRSP TKT TLR9 TM4SF19 TMC3 TMEM14A TMEM167A TMEM167B
TMEM184A TMEM258 TMEM59 TMIGD1 TMPRSS11B TMPRSS3 TNFRSF11A TNR TNS1 TNXB TP53AIP1 TP53TG3F TPD52L3 TPI1 TPPP TPTE TRAP1 TRAPPC10 TREML4 TRIM2 TRIML1 TROAP TRPV4 TSACC TTC7B
TTLL2 TUBA3D TUFM TULP2 TXNL4A UBA2 UBA7 UBL4B UCHL1 UCN3 UGT3A2 UHMK1 UMAD1 UMOD UNC93A UQCRC1 UQCRFS1 USF1 USF2 USO1 USP11 USP21 USP47 USP50 USP9X
UTS2B VCP VIM VPS51 VSNL1 VSX2 VWA2 WASF1 WASF3 WASHC5 WDR7 WDR82 WFDC9 WNK1 WNK4 WNT3A XAGE1A XKR3 XKR7 XRCC6 YIPF7 YPEL3 YPEL5 YWHAH YWHAZ
ZAR1L ZBED11 ZBED2 ZBTB35 ZBTB47 ZDHHC22 ZFAND2A ZFP36L2 ZFR ZNF146 ZNF224 ZNF474 ZNF638 ZNF664 ZNF683 ZNF816-ZNF321P
